Organism: Drosophila melanogaster
Source: FlyBase phenotype annotations (phenotypic class, or the anatomical structure affected)

Genes whose perturbation gives this phenotype (4):
- Abd-B (Abdominal B): Abd-B<hsm> (ectopic) PMID:9654029
- Or43b (Odorant receptor 43b): Or43b<2> PMID:14586020; Or43b<1> PMID:14586020
- Brd (Bearded): Brd<1>
- lz (lozenge): lz<216> PMID:12555270; lz<ts1> PMID:12555270; lz<g> PMID:10707973; 1 more

Further genes annotated to more specific terms (14):
- ato (atonal)
- rst (roughest)
- acj6 (abnormal chemosensory jump 6)
- Kap3 (Kinesin associated protein 3)
- mir-279 (mir-279 stem loop)
- pdm3 (pou domain motif 3)
- slo (slowpoke)
- N (Notch)
- Osi23 (Osiris 23)
- Klp68D (Kinesin-like protein at 68D)
- Klp64D (Kinesin-like protein at 64D)
- shi (shibire)
- rn (rotund)
- ham (hamlet)

Phenotype: basiconic sensillum
A eo-type sensillum in which the external part has the form of a minute projecting cone or peg.
Identifier: FBbt:00005185
Synonyms: sensillum basiconicum
Parent terms: is a eo-type sensillum
Child terms with annotated genes: maxillary palp basiconic sensillum (5); basiconic sensillum of antennal segment 3 (12)
